microRNA set: Chronic Hepatitis C
Species: Homo sapiens
Database: miEAA, HMDD precursor

microRNAs (17):
hsa-mir-122, hsa-mir-130a, hsa-mir-146a, hsa-mir-155, hsa-mir-17, hsa-mir-192, hsa-mir-193b, hsa-mir-222, hsa-mir-223, hsa-mir-224, hsa-mir-296, hsa-mir-301a, hsa-mir-30a, hsa-mir-30b, hsa-mir-324, hsa-mir-448, hsa-mir-99a
